Set: Cd4+ T Cell (id:95)
Species: Homo sapiens
Database: Enrichr library HuBMAP ASCT plus B augmented w RNAseq Coexpression
Set type: marker genes of a cell type
Resource: https://hubmapconsortium.github.io/ccf-asct-reporter/

Genes (100):
- AOAH (acyloxyacyl hydrolase)
- ARHGAP30 (Rho GTPase activating protein 30)
- ARHGAP9 (Rho GTPase activating protein 9)
- BIN2 (bridging integrator 2)
- CCR5 (C-C motif chemokine receptor 5)
- CD2 (CD2 molecule)
- CD247 (CD247 molecule)
- CD28 (CD28 molecule)
- CD300A (CD300a molecule)
- CD3D (CD3 delta subunit of T-cell receptor complex)
- CD3E (CD3 epsilon subunit of T-cell receptor complex)
- CD3G (CD3 gamma subunit of T-cell receptor complex)
- CD4 (CD4 molecule)
- CD40LG (CD40 ligand)
- CD48 (CD48 molecule)
- CD5 (CD5 molecule)
- CD52 (CD52 molecule)
- CD53 (CD53 molecule)
- CD6 (CD6 molecule)
- CD7 (CD7 molecule)
- CD8B (CD8 subunit beta)
- CD96 (CD96 molecule)
- CST7 (cystatin F)
- CTLA4 (cytotoxic T-lymphocyte associated protein 4)
- CXCR3 (C-X-C motif chemokine receptor 3)
- CYTH4 (cytohesin 4)
- CYTIP (cytohesin 1 interacting protein)
- DOK2 (docking protein 2)
- DPEP2 (dipeptidase 2)
- GBP5 (guanylate binding protein 5)
- GIMAP1 (GTPase, IMAP family member 1)
- GIMAP4 (GTPase, IMAP family member 4)
- GIMAP5 (GTPase, IMAP family member 5)
- GIMAP6 (GTPase, IMAP family member 6)
- GIMAP7 (GTPase, IMAP family member 7)
- GNLY (granulysin)
- GPR171 (G protein-coupled receptor 171)
- GZMA (granzyme A)
- GZMB (granzyme B)
- GZMH (granzyme H)
- GZMK (granzyme K)
- GZMM (granzyme M)
- HCST (hematopoietic cell signal transducer)
- ICOS (inducible T cell costimulator)
- IL10RA (interleukin 10 receptor subunit alpha)
- IL2RB (interleukin 2 receptor subunit beta)
- IL2RG (interleukin 2 receptor subunit gamma)
- ITGAL (integrin subunit alpha L)
- JAML (junction adhesion molecule like)
- KLRB1 (killer cell lectin like receptor B1)
- LCP2 (lymphocyte cytosolic protein 2)
- LTB (lymphotoxin beta)
- NKG7 (natural killer cell granule protein 7)
- P2RY10 (P2Y receptor family member 10)
- PARVG (parvin gamma)
- PIK3R5 (phosphoinositide-3-kinase regulatory subunit 5)
- PRF1 (perforin 1)
- PSTPIP1 (proline-serine-threonine phosphatase interacting protein 1)
- PTPRC (protein tyrosine phosphatase receptor type C)
- PTPRCAP (protein tyrosine phosphatase receptor type C associated protein)
- RASAL3 (RAS protein activator like 3)
- S1PR4 (sphingosine-1-phosphate receptor 4)
- SASH3 (SAM and SH3 domain containing 3)
- SELL (selectin L)
- SELPLG (selectin P ligand)
- SH2D1A (SH2 domain containing 1A)
- SIRPG (signal regulatory protein gamma)
- SIT1 (signaling threshold regulating transmembrane adaptor 1)
- SLA (Src like adaptor)
- SLAMF1 (signaling lymphocytic activation molecule family member 1)
- SLAMF6 (SLAM family member 6)
- SNX20 (sorting nexin 20)
- TAGAP (T cell activation RhoGTPase activating protein)
- TBC1D10C (TBC1 domain family member 10C)
- TBX21 (T-box transcription factor 21)
- THEMIS (thymocyte selection associated)
- TNFSF8 (TNF superfamily member 8)
- TRAC (T cell receptor alpha constant)
- TRAF3IP3 (TRAF3 interacting protein 3)
- TRAT1 (T cell receptor associated transmembrane adaptor 1)
- TRAV12-2 (T cell receptor alpha variable 12-2)
- TRAV12-3 (T cell receptor alpha variable 12-3)
- TRAV13-1 (T cell receptor alpha variable 13-1)
- TRAV17 (T cell receptor alpha variable 17)
- TRAV4 (T cell receptor alpha variable 4)
- TRAV8-2 (T cell receptor alpha variable 8-2)
- TRAV8-6 (T cell receptor alpha variable 8-6)
- TRBC1 (T cell receptor beta constant 1)
- TRBC2 (T cell receptor beta constant 2)
- TRBV19 (T cell receptor beta variable 19)
- TRBV2 (T cell receptor beta variable 2)
- TRBV20-1 (T cell receptor beta variable 20-1)
- TRBV29-1 (T cell receptor beta variable 29-1)
- TRBV5-1 (T cell receptor beta variable 5-1)
- TRBV6-5 (T cell receptor beta variable 6-5)
- TRBV7-2 (T cell receptor beta variable 7-2)
- TRBV7-9 (T cell receptor beta variable 7-9)
- TRGC2 (T cell receptor gamma constant 2)
- UBASH3A (ubiquitin associated and SH3 domain containing A)
- ZAP70 (zeta chain of T cell receptor associated protein kinase 70)
